# FCRL4

Organism: Homo sapiens
Source: miEAA, miRTarBase mature

microRNAs (27):
hsa-miR-4659a-3p hsa-miR-4659b-3p hsa-miR-2276-5p hsa-miR-335-5p hsa-miR-4778-3p hsa-miR-6749-3p hsa-miR-6867-3p hsa-miR-7113-3p hsa-miR-1236-3p hsa-miR-6515-3p hsa-miR-6832-3p hsa-miR-4469 hsa-miR-642a-5p hsa-miR-211-5p hsa-miR-4685-3p hsa-miR-204-5p hsa-miR-6875-3p hsa-miR-4287 hsa-miR-6845-3p hsa-miR-4691-5p hsa-miR-6892-3p hsa-miR-6769b-3p hsa-miR-6792-3p hsa-miR-4723-3p hsa-miR-6830-3p
hsa-miR-627-3p hsa-miR-3183
